# GGGACGG

Organism: Sus scrofa
Source: miEAA, miRBase Seed family mature

microRNAs (1):
ssc-miR-92b-5p
